# ZNF510 (zinc finger protein 510)

Organism: Homo sapiens
Source: ChEA3 tissue library, heart
Content: genes co-expressed with the factor in samples of this tissue

Co-expressed genes (300):
TRAPPC8, STAG1, ZNF426, MED23, LTN1, MAP4K3, MAP3K2, ZNF654, ANGEL2, MKLN1, TPP2, CAMSAP2, ZNF234, BLTP3B, RLF, SCAF11, PIK3C3, DENND4C, ZNF780A, UBR5, USP45, HACE1, ZNF354C, MLH3, ZFP82,
CEP290, TASOR, ICE1, ZFP14, ATF7IP, U2SURP, UBR1, COG3, ZNF782, ZNF451, HECTD2, CDC27, PDS5B, TTC21B, ZNF644, ZNF250, PAN3, RAPGEF6, NCBP1, APC, TUT4, RBAK, KLF12, ZNF12, HCFC2,
ARFGEF1, SETX, RUFY2, DNAJC13, LRP6, PUS10, NPHP3, ZNF518B, ZNF33A, SPICE1, CEP350, HECTD1, DDX6, SMAD5, MSH3, RANBP2, KMT5B, ZMYM4, RSBN1, SPG11, ERCC6L2, IKZF2, LATS1, ATF2, PIK3R4,
VPS54, TENT2, ZFP1, ATP11B, ZNF45, CEP192, TCF12, MYO9A, TBC1D31, USP25, UBE4A, NUFIP2, ZNF418, CHD6, BDP1, DHX40, AASDH, ZNF776, NBN, GEMIN5, MAP3K4, ZNF420, TNKS, PMS1, LEMD3,
SOS1, ZNF594, RNGTT, ZNF568, ATAD2B, ZNF480, MAGI3, PTAR1, SCAF8, ZNF285, STRN3, BLTP1, WDR35, UBR2, ZFYVE16, NBAS, PPWD1, EMSY, TRPM7, PALS1, SKIC3, FNIP1, RBM26, ZFYVE9, ZBTB6,
MAN1A2, BIRC6, VCPIP1, HEATR5B, CEP44, TAF2, SF3B1, PCM1, FAM135A, ZFX, SMC6, SETD2, CNTRL, CMTR2, B3GALNT2, DCLRE1C, ICE2, ZBTB41, CENPC, EPC2, ZNF557, KRIT1, MIA3, ATM, ATRX,
ANKRD17, AGPS, USP34, ALS2, IPO8, INTS8, DOP1A, RPS6KC1, ZHX1, ZNF17, CCNT2, INTS2, SMAD2, SPAG9, ANKAR, MIOS, ZDHHC17, SEC24B, ZNF224, GTF3C3, WDFY3, EXOC5, ARHGAP12, TPR, SWT1,
SOCS4, AKAP11, CAPN7, CSNK1G3, LNPK, NUP58, ZNF700, GTPBP10, ZFP62, HLTF, ANKRD26, TDRD3, FKTN, CCDC88A, ZNF606, SPEF2, RABEP1, DNAJC24, HBS1L, PANK3, SNX13, ZNF623, ZNF461, QSER1, CHM,
RBM41, AHCTF1, RBBP5, RELCH, CNOT6, ZNF562, MCM9, ZRANB3, STYX, OSBPL8, UBN2, FBXO28, ZNF33B, ZNF559, CDK13, UBXN7, SUPT20H, ZFR, IFT88, TP53BP1, CDKAL1, MYNN, MIER3, ZFAND4, SUCO,
BMPR1A, ARHGAP5, NIPBL, BRD10, DNAJC16, NAA16, CEP43, MPHOSPH9, ESCO1, PIK3CA, ZNF615, ZCCHC4, AGO4, CNTLN, FRRS1, PACRGL, ZNF432, TSTD2, ATE1, SEPSECS, LRPPRC, SMARCAD1, CBLL1, MIER1, ODR4,
ZSCAN12, SP4, MIB1, ZBTB33, SRBD1, ZNF616, PDZD8, WDR19, ZMYM5, DYRK1A, SELENOI, UTP20, JMJD1C, KCTD3, MAPK8, BRAF, TBC1D12, EXOC2, ASH1L, DDHD2, ZNF431, DCAF10, CDK19, SLC30A6, ARFGEF2,
MBD5, EEIG2, DCLRE1A, THAP12, ZNF507, USP9X, ZNF501, SCFD1, TBC1D32, MRPL42, THOC1, RTTN, ZNF329, EFCAB7, S100PBP, CEP70, RUFY3, SENP5, ZNF84, MORC3, TOP2B, WDR75, DMTF1, STAM2, UPF2
